LEOPARD syndrome
Homo sapiens, Enrichr library Rare Diseases GeneRIF Gene Lists

Set type: genes associated with a disease
Resource: https://www.ncbi.nlm.nih.gov/gene/about-generif

Genes (22):
ADAM17, AKT1, BRAF, EPHA2, FBN1, FGFR3, GSK3B, KRAS, MAP2K1, MAP2K2, MAPK1, NF1, NRAS, PIK3CA, PPP1R13L, PTPN1, PTPN11, RAF1, SASH1, SOS1, SPRED1, SPRED2
